# GO0008013 beta catenin binding

Organism: Rattus norvegicus
Source: miEAA, miRWalk GO mature

microRNAs (1):
rno-miR-23b-3p
